# Thrombocytopathy asplenia miosis

Organism: Homo sapiens
Source: Enrichr library Rare Diseases AutoRIF ARCHS4 Predictions
Set type: genes associated with a disease
Resource: https://amp.pharm.mssm.edu/geneshot/

Genes (200):
ABCC1, AC005943.2, ACIN1, ANAPC2, ANP32B, ARHGAP4, ARHGAP45, ARHGEF1, ATAD3A, ATP2A3, ATXN2L, BAZ2A, CAD, CAPN15, CARM1, CARMIL2, CCAR2, CCDC88C, CCND3, CHAF1A, CHERP, CHTF18, CLASRP, CLUH, CMTR1,
CNOT1, CNOT3, CPSF1, CPSF7, CSK, CSNK1G2, DAZAP1, DCAF15, DDX11, DDX12P, DDX54, DENND4B, DHX37, DHX38, DIAPH1, DNM2, E2F1, EEF2, EIF3A, EIF3B, EIF4G1, ELF4, ESPL1, ESYT1, FBRS,
FERMT3, FUS, GATAD2A, GCN1, GLYR1, GRK2, GRK6, HCFC1, HDGF, HIRA, HNRNPA2B1, HNRNPA3, HNRNPA3P6, HNRNPAB, HNRNPD, HNRNPF, HNRNPL, HNRNPM, HNRNPU, HNRNPUL1, IKZF1, ILF3, INCENP, INTS1, KDM2A,
KHSRP, KIFC1, KLF16, KMT2B, KPNB1, LIG1, LMNB1, LMNB2, LONP1, LSM14A, MACROH2A1, MAZ, MCM2, MCM3, MCM3AP, MCM4, MCM5, MCM7, MDC1, MEN1, MKI67, MTA2, MYBBP1A, MYBL2, MYO1G,
NASP, NBEAL2, NCAPD2, NCAPG2, NDOR1, NOC2L, NOP14, NOP53, NOP9, NRROS, NSUN2, NUP153, NUP188, NUP205, NUP210, P2RY8, PABPC1, PABPC4, PARP1, PBX2, PES1, PHF19, PHRF1, PIEZO1, PKN1,
POLD1, POLR2A, POLRMT, POM121, PPAN, PPM1G, PPP6R1, PRMT2IP, PRPF19, PRPF8, PRRC2A, PTBP1, PYCR2, RAVER1, RBM14, RBM17, RCC2, REXO1, RFWD3, RP11-22B23.1, RPTOR, SAFB, SART1, SEPTIN9, SERBP1,
SETD1A, SF1, SF3A1, SF3A2, SFPQ, SH3BP1, SMARCD2, SMC1A, SMG5, SMPD4, SNRNP200, SNRPA, SPN, SRCAP, SRRM2, SRRT, SRSF1, SRSF2, SSRP1, STAT5A, STAT5B, STRN4, STXBP2, SUPT5H, SUPT6H,
SYMPK, TACC3, TAF15, TAGLN2, TCF3, TGFB1, TOMM40, TONSL, TRABD, TRAPPC10, TRIM28, TRRAP, TYK2, U2AF2, UBTF, UNC13D, UPF1, VARS1, WAS, XAB2, YBX1, YBX3, ZNF592, ZNF598, ZNF865
